Organism: Homo sapiens
Source: DSigDB
Evidence: kinase inhibitor profiling, Kinome Scan panel

Targets (35):
- ERBB4 (erb-b2 receptor tyrosine kinase 4): Kd 230.0 nM
- MKNK1 (MAPK interacting serine/threonine kinase 1): Kd 690.0 nM
- ABL1 (ABL proto-oncogene 1, non-receptor tyrosine kinase): Kd 76.0 nM; Kd 59.0 nM; Kd 66.0 nM; Kd 63.0 nM
- TIE1 (tyrosine kinase with immunoglobulin like and EGF like domains 1): Kd 850.0 nM
- PIP4K2C (phosphatidylinositol-5-phosphate 4-kinase type 2 gamma): Kd 1000.0 nM
- AURKC (aurora kinase C): Kd 600.0 nM
- RET (ret proto-oncogene): Kd 330.0 nM
- CSNK1E (casein kinase 1 epsilon): Kd 500.0 nM
- JAK3 (Janus kinase 3): Kd 700.0 nM
- EGFR (epidermal growth factor receptor): Kd 0.47 nM; Kd 0.85 nM; Kd 1.2 nM; Kd 0.35 nM
- TNK1 (tyrosine kinase non receptor 1): Kd 630.0 nM
- MERTK (MER proto-oncogene, tyrosine kinase): Kd 980.0 nM
- LYN (LYN proto-oncogene, Src family tyrosine kinase): Kd 530.0 nM
- TNNI3K (TNNI3 interacting kinase): Kd 570.0 nM
- STK10 (serine/threonine kinase 10): Kd 19.0 nM
- DDR1 (discoidin domain receptor tyrosine kinase 1): Kd 790.0 nM
- BLK (BLK proto-oncogene, Src family tyrosine kinase): Kd 190.0 nM
- EPHA6 (EPH receptor A6): Kd 440.0 nM
- MKNK2 (MAPK interacting serine/threonine kinase 2): Kd 1000.0 nM
- ABL2 (ABL proto-oncogene 2, non-receptor tyrosine kinase): Kd 200.0 nM
- SLK (STE20 like kinase): Kd 26.0 nM
- EPHA8 (EPH receptor A8): Kd 940.0 nM
- EPHA5 (EPH receptor A5): Kd 710.0 nM
- FLT3 (fms related receptor tyrosine kinase 3): Kd 820.0 nM; Kd 130.0 nM; Kd 500.0 nM; Kd 350.0 nM
- LCK (LCK proto-oncogene, Src family tyrosine kinase): Kd 250.0 nM
- GAK (cyclin G associated kinase): Kd 3.1 nM
- LTK (leukocyte receptor tyrosine kinase): Kd 890.0 nM
- MAP2K5 (mitogen-activated protein kinase kinase 5): Kd 96.0 nM
- MYLK2 (myosin light chain kinase 2): Kd 970.0 nM
- HIPK4 (homeodomain interacting protein kinase 4): Kd 960.0 nM
- CIT (citron rho-interacting serine/threonine kinase): Kd 680.0 nM
- MAP3K19 (mitogen-activated protein kinase kinase kinase 19): Kd 25.0 nM
- SRC (SRC proto-oncogene, non-receptor tyrosine kinase): Kd 700.0 nM
- ULK3 (unc-51 like kinase 3): Kd 920.0 nM
- RIPK2 (receptor interacting serine/threonine kinase 2): Kd 680.0 nM

Compound: Erlotinib
